CYY292
Homo sapiens, Probes & Drugs

Targets (5):
- ALK (ALK receptor tyrosine kinase): biochemical pActivity 7.96
- FGFR2 (fibroblast growth factor receptor 2): biochemical pActivity 7.21
- JAK1 (Janus kinase 1): biochemical pActivity 7.51
- PDGFRA (platelet derived growth factor receptor alpha): biochemical pActivity 8.27
- PDGFRB (platelet derived growth factor receptor beta): biochemical pActivity 8.34
